# fatty acid elongation, polyunsaturated fatty acid

Organism: Bos taurus
Source: Gene Ontology annotations
Aspect: biological process
Evidence codes: IBA biological aspect of ancestor; IEA electronic annotation; ISS sequence or structural similarity

Elongation of a fatty acid chain into which two or more C-C double bonds have been introduced.

Genes annotated directly (6):
- ELOVL7 (ELOVL fatty acid elongase 7): involved in, IBA; IEA
- ELOVL5 (ELOVL fatty acid elongase 5): involved in, ISS; IBA; IEA
- ELOVL4 (ELOVL fatty acid elongase 4): involved in, IEA
- ELOVL2 (ELOVL fatty acid elongase 2): involved in, IEA
- ELOVL3 (ELOVL fatty acid elongase 3): involved in, IBA; IEA
- E1BBK7: involved in, IBA

Identifier: GO:0034626
Parent terms: is a fatty acid elongation, unsaturated fatty acid
